TSPY10 (Homo sapiens): relations recorded in curated interaction databases

TSPY10 interacts with C8orf33 (BioGRID) [PMID 33961781]; CDC7 (IntAct/BioGRID) [PMID 32296183]; DPY30 (IntAct/BioGRID) [PMID 32296183].